# NSD2 RIP-Seq

Organism: Homo sapiens
Source: Enrichr library Enrichr Users Contributed Lists 2020
Set type: gene lists contributed by users
Resource: https://maayanlab.cloud/Enrichr

Genes (307):
ZHX2 SETBP1 IGF1R NETO2 ITPR2 SBF2 EME2 RNF19A ZC4H2 RALGDS GOLPH3 HSPD1 ANKRD11 VPS9D1 BCL2L11 ZBTB7B NADK VCP MIB1 TPTEP2-CSNK1E PSKH1 TBL1Y ALDH3B1 KCTD5 RABL6
ASPSCR1 LETM1 CDYL GMEB2 PIP5KL1 CEP128 PDXK SH2B3 CTBP1 ARFRP1 EDF1 DUSP22 MAP3K1 ZMIZ1 HDAC4 WDR5 VOPP1 RFX7 ANP32A ITFG1 CDHR2 ALG1L2 DUS1L LAMA5 BOP1
PLXNA1 RRBP1 TP53INP1 PPP1R37 SDC1 ALKBH5 MLLT3 SBNO2 LONP1 XRN1 RUNX3 INPP4A CDK14 CCDC88C BMP6 CORO7 MGAT5 CNTN5 AHNAK SLC25A10 PTMA KIF21B PTBP1 SDHA PLEC
RUVBL1 ANXA11 ARF1 GALNT2 SAMD12 VWA8 ZFP91 ARID3A WDR1 AGAP1 TIMP2 AGO2 UGGT2 CAPZB VTI1A SNAP47 MIR4435-2HG SHROOM3 XYLT1 CDV3 IGF2BP3 PFKP NOL4L EXT1 SLC7A5
FGFR3 KCNN3 GOLM1 GOSR2 KDM4B TMEM184B EML2 ASS1 SUPT3H UBE2I SLCO4A1 LINC01089 ZNF623 RAB35 ACSF3 BRI3 PIEZO1 CLUH CTDSP2 ZDHHC8 NR3C1 CMSS1 TPCN2 CALML4 MTHFD1L
ECI1 CDK6 ZCCHC7 LASP1 MAD1L1 ST3GAL1 SIL1 ST3GAL6 MAPK8IP3 TXNDC5 DNASE1L2 ABHD3 TEAD1 MFSD8 DAZAP1 TBC1D14 SESN2 BCOR GSE1 TCF3 EEFSEC TBC1D24 CABIN1 ANP32CP RNF166
SEC16A KLC1 LDLRAP1 DNMT3A MPRIP IRF7 ZNF598 NRG2 IRF2 MROH1 TMEM259 DNAJC5 SMPD4 ELMO1 AP3D1 LPCAT1 IGF1 RNPEPL1 GTF2IRD2 DOT1L JMJD4 WNT5B KLF13 SND1 RASA3
SNTB1 MLLT1 ANAPC10 IRF4 TCF25 ZBTB7A KCNQ5 TMEM129 CXXC5 ZC3H3 BRD1 CAPN15 TMEM181 MTCL2 ANKMY1 TRPC4AP CHST15 KLHDC4 MAMDC4 PLXNC1 DNAJC1 DNM2 TRIM8 ATXN1 TMC6
ARFGAP1 PTP4A3 MYH9 PPM1M VAC14 MACROD1 GAK ZNF787 UBE2E2 OBSCN KNTC1 NUDCD3 SLC6A9 ADNP PVT1 MIR17HG TIMM13 TBL1X RNF126 SEMA4D KIAA1217 SPPL2B CARHSP1 ACAP3 PDIA5
XRCC3 TLE3 SLC7A1 CTPS1 TMPRSS9 BICD2 SLCO5A1 RHBDF2 MEF2D MKNK2 PDE3B PPCDC EEF1D SMG5 SEMA4B ARHGAP4 ERC1 GNAS CHMP6 HDAC7 GALNT7 HIPK2 ARHGAP35 DCC RUFY3
U2SURP CHST11 CSNK1E REXO1 IFNAR2 RBM38 PEX16 LRP8 SSBP3 PTK2B RAI1 GAS6 TTLL12 DOCK4 NCOR2 YWHAZ GTF2IRD2B HIVEP2 ALG1 RASSF4 CLPTM1L ERGIC1 KCNAB2 ZNF276 RAPGEF1
KIF21A PARD3B CTNNAL1 LIMD1 CAPN10 BCL2L1 UPF1 TRABD LINC-PINT PARD3 SMAD7 UCHL5 BARHL1 CMIP SCRIB CDK5R1 XKR6 ZFYVE28 MYO5A NUP210 FYN LONP2 ANP32B NAV2 BRD9
GPHN TMCC3 SREBF1 CUX1 CHSY1 TCIRG1 EPS15L1
